Gene list: SCC15 UPPER AERODIGESTIVE TRACT
Species: Homo sapiens
Database: Enrichr library Cancer Cell Line Encyclopedia
Set type: genes highly expressed in a cancer cell line relative to other lines
Resource: https://portals.broadinstitute.org/ccle/home

Genes (89):
A2ML1, ADGRF4, ANKUB1, APOBEC3A, ARSI, ATP6V0D2, B4GALNT2, C6orf58, CCN6, CD14, CERS3, CFAP251, CFB, CLCA2, COL17A1, CXCL11, CXCL3, CXCL6, DRC11, DSC3, DSG3, DUOX1, DUOX2, DUOXA1, ENTPD3,
FLJ31104, FPR1, GBP6, HES2, HSD17B3, IFNGR1, IL1B, IL36G, IRAK3, IVL, KCNJ15, KDM2A, KLK7, KLK8, KRT16, KRT5, KRT6A, KRT6B, LINC02880, LOC100507429, LOC100652770, LOC157381, LTO1, MAP3K13, MED23,
MIR205, MMP12, MMP13, MMP7, MRGPRX3, NADSYN1, NCCRP1, NIPAL4, OLFM4, PCNX3, PGLYRP4, PI3, PNLIPRP3, RELA, RHCG, RNASE7, RP1, S100A12, S100A8, S100A9, SCGB1A1, SERPINA3, SERPINB13, SERPINB3, SERPINB4,
SLC2A12, SLC6A14, SPRR1A, SPRR1B, SPRR2A, SUN3, TNFRSF9, TPCN2, UBD, VNN1, VNN2, VNN3P, ZC3H12A, ZFP42
